3632451O06Rik
Mus musculus, miEAA, miRTarBase mature

microRNAs (2):
- mmu-miR-124-3p
- mmu-miR-15a-5p
